Organism: Homo sapiens
Source: ChIP-Atlas target genes
Method: ChIP-seq peaks within 1 kb of the transcription start site, averaged over public experiments; at most 1,000 genes are listed

Genes ranked by mean peak score (38):
NDUFAB1, OPLAH, SEC24C, STRIP1, USP17L5, USP17L30, USP17L29, USP17L28, USP17L27, USP17L26, USP17L25, USP17L24, CLPX, LSM10, MTRNR2L2, NPAS4, ZSCAN31, TBX1, TAF10, BABAM1, CDK5RAP2, WDR74, TNFSF9, COL6A1, MMP9,
CDH1, SNAI1, MMP2, PARP1, CCND1, ICAM1, SPP1, PTEN, IL6, EIF5A2, ERBB2, YBX1, HMOX1

Factor: ILK (integrin linked kinase)
